GO term: UV-damage excision repair
Species: Saccharomyces cerevisiae S288C
Database: Gene Ontology annotations
Description: A DNA repair process that is initiated by an endonuclease that introduces a single-strand incision immediately 5' of a UV-induced damage site. UV-damage excision repair acts on both cyclobutane pyrimidine dimers (CPDs) and pyrimidine-pyrimidone 6-4 photoproducts (6-4PPs).
Identifier: GO:0070914
Synonyms: UV-damaged DNA endonuclease-dependent excision repair; UVDE-dependent excision repair; UVER
Parent terms: is a DNA repair; is a cellular response to UV
Aspect: biological process
Evidence codes: IBA biological aspect of ancestor; IMP mutant phenotype

Genes annotated directly (2):
- RAD14 (DNA repair protein RAD14): involved in, IBA
- RSC2 (Rsc2p): involved in, IMP PMID:24360959
